UUG codon-amino acid adaptor activity
Candida dubliniensis CD36, Gene Ontology annotations

A triplet codon-amino acid adaptor activity that recognizes a UUG codon.

Identifier: GO:0033404
Synonyms: TTG codon-amino acid adaptor activity
Parent terms: is a triplet codon-amino acid adaptor activity
Aspect: molecular function
Evidence codes: ISM sequence model

Genes annotated directly (5):
- tL(CAA)3: enables, ISM PMID:9023104
- tL(CAA)4: enables, ISM PMID:9023104
- tL(CAA)2: enables, ISM PMID:9023104
- tL(CAA)5: enables, ISM PMID:9023104
- tL(CAA)1: enables, ISM PMID:9023104
